# NR2C2

Organism: Homo sapiens
Source: Enrichr library Transcription Factor PPIs
Set type: proteins that physically interact with the named protein or belong to its complex

Genes (34):
- AR (androgen receptor)
- CD2AP (CD2 associated protein)
- CDC37 (cell division cycle 37, HSP90 cochaperone)
- CEBPB (CCAAT enhancer binding protein beta)
- CHD4 (chromodomain helicase DNA binding protein 4)
- CHUK (component of inhibitor of nuclear factor kappa B kinase complex)
- DNMT1 (DNA methyltransferase 1)
- ESR1 (estrogen receptor 1)
- FKBP5 (FKBP prolyl isomerase 5)
- HDAC1 (histone deacetylase 1)
- HDAC3 (histone deacetylase 3)
- HDAC4 (histone deacetylase 4)
- HNF4A (hepatocyte nuclear factor 4 alpha)
- HSP90AA1 (heat shock protein 90 alpha family class A member 1)
- HSP90AB1 (heat shock protein 90 alpha family class B member 1)
- IKBKB (inhibitor of nuclear factor kappa B kinase subunit beta)
- ITSN2 (intersectin 2)
- JAZF1 (JAZF zinc finger 1)
- KDM1A (lysine demethylase 1A)
- MTA1 (metastasis associated 1)
- NR2C1 (nuclear receptor subfamily 2 group C member 1)
- NR2C2AP (nuclear receptor 2C2 associated protein)
- PEBP1 (phosphatidylethanolamine binding protein 1)
- PELI1 (pellino E3 ubiquitin protein ligase 1)
- PELI2 (pellino E3 ubiquitin protein ligase family member 2)
- RBBP4 (RB binding protein 4, chromatin remodeling factor)
- RBCK1 (RANBP2-type and C3HC4-type zinc finger containing 1)
- RXRB (retinoid X receptor beta)
- TAB1 (TGF-beta activated kinase 1 (MAP3K7) binding protein 1)
- TAB2 (TGF-beta activated kinase 1 (MAP3K7) binding protein 2)
- TAB3 (TGF-beta activated kinase 1 (MAP3K7) binding protein 3)
- TRAF2 (TNF receptor associated factor 2)
- TRAF6 (TNF receptor associated factor 6)
- TRIM28 (tripartite motif containing 28)
